TG(14:0/22:4(7Z,10Z,13Z,16Z)/20:2n6)
Homo sapiens, Harmonizome dataset HMDB Metabolites of Enzymes

Link: http://www.hmdb.ca/metabolites/HMDB42708
Set type: metabolite
Association: protein-metabolite associations by manual literature curation
Measurement: association by literature curation

Genes (34):
APOA1 APOA4 APOA5 APOB APOC3 APOE CD36 CEL CES1 CETP CPT1A CPT1B CPT2 DGAT1 DGAT2 LIPA LIPC LIPE LIPF LIPG LPL MGLL MOGAT1 MOGAT2 MOGAT3
MTTP P4HB PLB1 PNLIP PNLIPRP1 PNLIPRP2 PNPLA3 PNPLA4 SLC27A1
